# tumorstroma

Organism: Homo sapiens
Source: Harmonizome dataset GeneRIF Biological Term Annotations
Set type: biological term
Association: gene-biological term associations from literature-supported statements describing functions of genes
Measurement: association by literature curation

Genes (10):
- BSG (basigin (Ok blood group))
- HGF (hepatocyte growth factor)
- HPN (hepsin)
- KRAS (KRas proto-oncogene, GTPase)
- MIF (macrophage migration inhibitory factor)
- MMP9 (matrix metallopeptidase 9)
- NFKB1 (nuclear factor kappa B subunit 1)
- PLAU (plasminogen activator, urokinase)
- TGFB1 (transforming growth factor beta 1)
- THBS1 (thrombospondin 1)
